glioblastoma
Homo sapiens, Rat Genome Database disease ontology annotations

A malignant astrocytoma characterized by the presence of small areas of necrotizing tissue that is surrounded by anaplastic cells as well as the presence of hyperplastic blood vessels, and that has material basis in abnormally proliferating cells derives from multiple cell types including astrocytes and oligondroctyes.

Identifier: DOID:3068
Synonyms: adult glioblastoma multiforme; GBM; glioblastoma multiforme; glioblastomas; grade IV adult astrocytic tumor; grade IV astrocytoma
Parent terms: is a malignant astrocytoma
Child terms with annotated genes: glioblastoma proneural subtype (1); IDH-wildtype glioblastoma (5); gliosarcoma (8); brain glioblastoma multiforme (5); giant cell glioblastoma (2)
Evidence codes: EXP inferred from experiment; HEP high-throughput expression pattern; IAGP association of genotype and phenotype; IDA direct assay; IEP expression pattern; IMP mutant phenotype; ISO sequence orthology; ISS sequence or structural similarity; TAS traceable author statement

Genes annotated directly (156):
- DEUP1: EXP from CTD PMID:30705370
- BHLHE40: EXP from CTD PMID:23582323
- KRAS: IEP PMID:19179066 | treatment, ISO PMID:16166301
- ACTR3: IEP PMID:25682201
- PIK3CA: IAGP from ClinVar PMID:26619011
- FOSL2: EXP from CTD PMID:23582323
- SEPTIN14: EXP from CTD PMID:23917401
- NCOR1: EXP from CTD PMID:17312396
- CXCL8: EXP from CTD PMID:16356833
- MIR31: IEP PMID:22089331
- CD9: EXP from CTD PMID:26573230
- MAP2K3: disease progression, IEP PMID:17406030
- PTPRB: IEP PMID:14692702; IEP PMID:15831233 | treatment, IMP PMID:16489031
- SUZ12 (SUZ12 polycomb repressive complex 2 subunit): EXP from CTD PMID:25119042
- PIM1: EXP from CTD PMID:23724780
- HOXD10: EXP from CTD PMID:34737577
- POLK: EXP from CTD PMID:26651356
- CPEB1: disease progression, ISO PMID:23360795
- ARRB2 (arrestin beta 2): ameliorates, IDA PMID:34007068
- SERPING1 (serpin family G member 1): treatment, ISO PMID:28880870
- HES1: EXP from CTD PMID:21127729
- XRCC1: susceptibility, IAGP PMID:18330515
- MIR518B: disease progression, IEP PMID:28849154
- SACK1D: EXP from CTD PMID:35150198
- CSTB: EXP from CTD PMID:22287159
- CSTA: EXP from CTD PMID:22287159
- MSH2: IAGP from ClinVar PMID:25741868
- CTSB: EXP from CTD PMID:22287159; IEP PMID:17898873
- CDKN2A: treatment, IMP PMID:10720483
- RUNX3: EXP from CTD PMID:16909125
- CBX8: IEP PMID:24260522
- PDGFRB: treatment, IMP PMID:24566984
- MMP7: severity, IEP PMID:7616276
- MMP9: EXP from CTD PMID:16598420 | severity, IEP PMID:7616276
- ASPM: IEP PMID:18636190
- JAG2: EXP from CTD PMID:21127729
- TNC (tenascin C): IEP PMID:16928692
- STAT3: disease progression, IEP PMID:31783691
- NRAS: IAGP PMID:11351043; IAGP PMID:15517309
- BMI1 (BMI1 proto-oncogene, polycomb ring finger): EXP from CTD PMID:19823589
- WT1: EXP from CTD PMID:20820871
- SLC7A5: disease progression, IEP PMID:16496379
- MACIR: EXP from CTD PMID:30705370
- MET: EXP from CTD PMID:22162573
- MTOR: EXP from CTD PMID:30705370
- BRD2: EXP from CTD PMID:27388964
- KDR: treatment, IMP PMID:26325365
- PIK3CD: disease progression, IEP PMID:24523440
- CTSK: EXP from CTD PMID:25356585
- NFKBIA: treatment, IMP PMID:15692608
- EGFR: EXP from CTD PMID:19204207; IAGP from ClinVar
- VEGFA: EXP from CTD PMID:16356833
- E2F1: disease progression, IEP PMID:16264179
- ATRX: IAGP from ClinVar | disease progression, IEP PMID:27478330
- BECN1: disease progression, IEP PMID:20863706
- CBX6 (chromobox 6): disease progression, IEP PMID:24260522
- MAP1LC3A: treatment, IDA PMID:24905460
- HIF1A (hypoxia inducible factor 1 subunit alpha): EXP from CTD PMID:12811834
- GDNF: EXP from CTD PMID:19138852
- DUSP6: EXP from CTD PMID:21499306
- RUNX1: EXP from CTD PMID:23582323
- H2AX: EXP from CTD PMID:26651356
- PIK3CB (phosphatidylinositol-4,5-bisphosphate 3-kinase catalytic subunit beta): IMP PMID:21188471 | disease progression, IEP PMID:26956052
- SRRT: EXP from CTD PMID:30542699
- PDPN (podoplanin): IEP PMID:16979138
- MGMT: EXP from CTD PMID:20131314; IAGP PMID:14669534
- TES: EXP from CTD PMID:16909125
- CDK6: EXP from CTD PMID:20534551 | severity, IEP PMID:10884881
- PGF: disease progression, IDA PMID:20458050
- EZH2: treatment, IMP PMID:25595591
- FXN: IMP PMID:21863062
- PTN: IEP PMID:14692702
- SLX4: IAGP from ClinVar PMID:25741868
- IDH1: disease progression, IAGP PMID:25495392 | onset, IAGP PMID:19765000
- L1CAM: IEP PMID:20419098
- HNF1B: EXP from CTD PMID:39887605
- RPL5: IAGP PMID:26892688
- IFNA2: EXP from CTD PMID:18679580
- PECAM1: ISO PMID:21858729
- CBX7: disease progression, IEP PMID:24260522
- MDM4: EXP from CTD PMID:20472715
- DNMT3A: IAGP from ClinVar
- LZTR1: EXP from CTD PMID:23917401; IAGP PMID:23917401
- CCNH: EXP from CTD PMID:30705370
- ADGRL4: severity, IEP PMID:23096411; ISO PMID:23096411 | treatment, ISO PMID:27416955
- CHAF1B: IEP PMID:24039914
- MAP2K2: treatment, IEP PMID:26189368
- AKT1 (AKT serine/threonine kinase 1): ISO PMID:10802656
- LTBP4: EXP from CTD PMID:27270107
- DMBT1 (deleted in malignant brain tumors 1): IAGP PMID:9288095
- EGF: EXP from CTD PMID:16598420 | susceptibility, IAGP PMID:22481252
- IL2: EXP from CTD PMID:7719933
- NF1 (neurofibromin 1): EXP from CTD PMID:25119042
- PRKN: EXP from CTD PMID:19946270
- RB1: severity, IDA PMID:11204276
- AKT3: disease progression, IDA PMID:27422127
- IL1B: EXP from CTD PMID:16356833
- FAT1: EXP from CTD PMID:23354438
- BRD4: EXP from CTD PMID:26455392
- CTSH: IEP PMID:8640738
- CPE (carboxypeptidase E): disease progression, IEP PMID:22249620
- TP53 (tumor protein p53): IAGP from ClinVar PMID:10411893; IAGP from ClinVar PMID:10761705; IAGP from ClinVar PMID:11370630; 6 more
- PTGS1: ISO PMID:10229132 | disease progression, IEP PMID:11121536
- TNFSF10: EXP from CTD PMID:21877938
- JAG1: EXP from CTD PMID:21127729
- NDRG4: IEP PMID:22489821
- ADGRB1: IEP PMID:12507886 | treatment, IDA PMID:16244591
- RECK: EXP from CTD PMID:20127710
- FN1: EXP from CTD PMID:17099729
- PDGFB: IMP PMID:21210235
- TGM2: EXP from CTD PMID:16170020
- POT1: IAGP from ClinVar PMID:28492532
- HEATR1: IEP PMID:25126583
- APC (APC regulator of Wnt signaling pathway): EXP from CTD PMID:7661930
- PTK2: EXP from CTD PMID:12811834
- H3C2: EXP from CTD PMID:22286216
- STAT5A: disease progression, IEP PMID:31783691 | treatment, IEP PMID:31783691
- MYC (MYC proto-oncogene, bHLH transcription factor): EXP from CTD PMID:21127729
- MIR21: ameliorates, ISO PMID:31730913
- NOTCH3: EXP from CTD PMID:21127729
- MDM2: IAGP PMID:23796897
- NDRG1: EXP from CTD PMID:15341671
- RPL35A (ribosomal protein L35a): IEP PMID:10880769
- NOTCH2: EXP from CTD PMID:21127729
- ERBB2: IAGP from ClinVar
- ZBTB7A: EXP from CTD PMID:25875864
- BAG3: treatment, ISO PMID:21561597
- GRIK2: EXP from CTD PMID:30705370
- LRRC59: EXP from CTD PMID:30705370
- TP53BP1: EXP from CTD PMID:30705370
- FABP7 (fatty acid binding protein 7): severity, IEP PMID:15827123
- FLT3LG: treatment, IMP PMID:18079358
- MIR663A: disease progression, IEP PMID:24523440
- SLC22A10: EXP from CTD PMID:30705370
- KCNC2 (potassium voltage-gated channel subfamily C member 2): IEP PMID:18474104
- TRMT11: EXP from CTD PMID:30705370
- PTEN (phosphatase and tensin homolog): TAS PMID:16847462
- CDK4: IAGP PMID:23796897
- TMEM135: EXP from CTD PMID:30705370
- H3-3A: EXP from CTD PMID:22286216; IAGP from ClinVar PMID:23539269
- MED12: IAGP from ClinVar
- BIRC3: exacerbates, HEP PMID:31964418
- PTGS2: ISO PMID:10229132 | disease progression, IEP PMID:11121536
- ENPP1: severity, IEP PMID:21195542
- CHI3L1: EXP from CTD PMID:21029458; IEP PMID:11161003
- CTNND2: EXP from CTD PMID:23917401
- PROM1: EXP from CTD PMID:18679414
- IL16: ISO PMID:17221335
- PML: EXP from CTD PMID:23440206
- NOTCH1: EXP from CTD PMID:21127729
- BCHE (butyrylcholinesterase): EXP from CTD PMID:2317787
- GSTT1: EXP from CTD PMID:16874663
- BRD7 (bromodomain containing 7): IEP PMID:24404152
- HEY1: EXP from CTD PMID:21127729
- HRAS: ISO PMID:20879984 | severity, IEP PMID:19179066
- MMP2: EXP from CTD PMID:16598420 | severity, IEP PMID:7616276

Further genes annotated to more specific terms (12):
- CYP2B6 (cytochrome P450 family 2 subfamily B member 6)
- PLAU (plasminogen activator, urokinase)
- EEF2 (eukaryotic translation elongation factor 2)
- TERT (telomerase reverse transcriptase)
- BCOR (BCL6 corepressor)
- CYP2C18 (cytochrome P450 family 2 subfamily C member 18)
- CCL2 (C-C motif chemokine ligand 2)
- NCAM1 (neural cell adhesion molecule 1)
- SUFU (SUFU negative regulator of hedgehog signaling)
- MIR139 (microRNA 139)
- POR (cytochrome p450 oxidoreductase)
- LRRC32 (leucine rich repeat containing 32)
